Organism: Nakaseomyces glabratus CBS 138
Source: Gene Ontology annotations
Aspect: biological process
Evidence codes: IEA electronic annotation

Genes annotated directly (1):
- CAGL0J06798g: acts upstream of or within, IEA

Further genes annotated to more specific terms (3):
- CAGL0G07359g
- CAGL0K08954g
- TUB2 (beta-tubulin)

GO term: spindle pole body duplication
Construction of a new spindle pole body.
Identifier: GO:0030474
Synonyms: spindle pole body assembly; spindle pole body biogenesis; spindle pole body biosynthesis; spindle pole body duplication associated with nuclear envelope; spindle pole body duplication in cytoplasm; spindle pole body formation
Parent terms: is a cellular component assembly; is a spindle pole body organization
Child terms with annotated genes: mitotic spindle pole body duplication (3)
